Compounds and their targets, Probes & Drugs
Organism: Homo sapiens

alpha-D-mannose 6-phosphate: M6PR (inhibitor)
PD060003: M6PR (inhibitor)
ARECAIDINE BUT-2-YNYL ESTER: MACHR-A (biochemical pActivity 5.82); CYP2D6 (biochemical pActivity 4.5); CYP1A2 (biochemical pActivity 4.8)
DAU 5884 hydrochloride: MACHR-A (biochemical pActivity 6.22); ALOX15 (biochemical pActivity 4.7)
NSC 59260: MAL12 (biochemical pActivity 4.04); XDH (biochemical pActivity 5.17)
Ecliptasaponin A: MAL12 (biochemical pActivity 4.27); MAL32 (biochemical pActivity 4.27); MAL62 (biochemical pActivity 4.27)
CEFETRIZOLE: MAL12 (biochemical pActivity 5.96); MAL32 (biochemical pActivity 5.96); MAL62 (biochemical pActivity 5.96)
PD179744: MAL32 (biochemical pActivity 4.61); NR1H3 (cellular pActivity 4.89); NR1H2 (cellular pActivity 4.19)
PD181924: MAL32 (biochemical pActivity 4.72); NR1H3 (biochemical pActivity 5.49; cellular pActivity 5.5); NR1H2 (cellular pActivity 5.14)
DEOXYRICCARDIN C: MAL32 (biochemical pActivity 4.74); NR1H3 (cellular pActivity 5.15); NR1H2 (cellular pActivity 4.11)
PD179765: MAL32 (biochemical pActivity 4.79); NR1H3 (cellular pActivity 4.95); NR1H2 (cellular pActivity 4.36)
PD179309: MAL32 (biochemical pActivity 4.82); NR1H2 (cellular pActivity 4.85); NR1H3 (cellular pActivity 5.24)
PD179384: MAL32 (biochemical pActivity 5.07); NR1H3 (cellular pActivity 5.18); NR1H2 (cellular pActivity 4.89)
PD182151: MAL32 (biochemical pActivity 5.29); NR1H3 (cellular pActivity 5.08); NR1H2 (cellular pActivity 5.0)
PD179312: MAL32 (biochemical pActivity 5.31); NR1H2 (cellular pActivity 5.12); NR1H3 (cellular pActivity 5.36)
(E/Z)-Moschamine: MAL62 (biochemical pActivity 4.0); PPO2 (biochemical pActivity 5.1)
N-(p-Coumaroyl) Serotonin: MAL62 (biochemical pActivity 4.21); PPO2 (biochemical pActivity 5.06); MAOB (biochemical pActivity 5.92)
TRAMETENOLIC ACID: MAL62 (biochemical pActivity 4.77)
MI 2: MALT1 (biochemical pActivity 5.23)
PD128186: MALT1 (biochemical pActivity 6.22)
MLT-943: MALT1 (biochemical pActivity 6.75)
MLT-231: MALT1 (biochemical pActivity 6.75; cellular pActivity 6.78); BIRC3 (cellular pActivity 6.85)
PD070470: MALT1 (biochemical pActivity 7.8)
MLT-985: MALT1 (biochemical pActivity 7.96; cellular pActivity 7.46)
MLT-747: MALT1 (biochemical pActivity 8.3)
PD011494: MALT1 (covalent)
PD138644: MALT1 (covalent)
PD138646: MALT1 (covalent)
PD170411: MALT1 (covalent)
PD170417: MALT1 (covalent)
PD170443: MALT1 (covalent)
PD170451: MALT1 (covalent)
PD170476: MALT1 (covalent)
PD138651: MALT1 (covalent; biochemical pActivity 4.66; cellular pActivity 4.66)
PD138655: MALT1 (covalent; biochemical pActivity 4.69; cellular pActivity 4.69)
PD138635: MALT1 (covalent; biochemical pActivity 4.83; cellular pActivity 4.83)
PD138636: MALT1 (covalent; biochemical pActivity 4.84; cellular pActivity 4.84)
PD138637: MALT1 (covalent; biochemical pActivity 4.92; cellular pActivity 4.92)
PD138650: MALT1 (covalent; biochemical pActivity 5.03)
PD138639: MALT1 (covalent; biochemical pActivity 5.04)
